Organism: Saccharomyces cerevisiae S288C
Source: Saccharomyces Genome Database phenotype annotations

Genes whose perturbation gives this phenotype (2):
- TOR2 (phosphatidylinositol kinase-related protein kinase TOR2): reduction of function, classical genetics, CLS is similar to that of wt cells, in contrast to the tor1-Δ mutant which exhibits a longer CLS tha PMID:38415789
- SIR2 (NAD-dependent histone deacetylase SIR2): null, classical genetics, ethanol-containing minmal medium PMID:16286010; null, classical genetics, ethanol-containing minmal medium, normal lifespan with extension in some experiments PMID:16286010

Phenotype: chronological lifespan: normal
The number of days that a culture remains viable in stationary phase.
